Organism: Homo sapiens
Source: miEAA, GO Annotations indirect mature

microRNAs (716):
hsa-miR-122-3p, hsa-miR-1304-3p, hsa-miR-6877-3p, hsa-miR-3074-3p, hsa-miR-10b-3p, hsa-miR-5692a, hsa-miR-218-5p, hsa-miR-1208, hsa-miR-1273h-5p, hsa-miR-203a-3p, hsa-miR-1306-5p, hsa-miR-7107-5p, hsa-miR-205-5p, hsa-miR-619-5p, hsa-miR-6867-5p, hsa-miR-4716-5p, hsa-miR-8055, hsa-miR-3148, hsa-miR-6780b-5p, hsa-miR-3194-5p, hsa-miR-6516-5p, hsa-miR-6800-3p, hsa-miR-520c-3p, hsa-miR-8073, hsa-miR-431-5p,
hsa-let-7f-5p, hsa-miR-6513-5p, hsa-miR-1262, hsa-miR-6864-3p, hsa-miR-500a-3p, hsa-miR-7106-5p, hsa-miR-4528, hsa-miR-30a-3p, hsa-miR-6792-3p, hsa-miR-365b-5p, hsa-miR-3614-5p, hsa-miR-4772-3p, hsa-miR-103a-3p, hsa-miR-4694-5p, hsa-miR-7111-3p, hsa-miR-224-3p, hsa-miR-744-5p, hsa-miR-3152-5p, hsa-miR-570-3p, hsa-miR-186-5p, hsa-miR-151a-3p, hsa-miR-4511, hsa-miR-5196-3p, hsa-miR-1277-5p, hsa-miR-4698,
hsa-miR-3692-5p, hsa-miR-638, hsa-miR-6506-5p, hsa-miR-6873-3p, hsa-miR-4457, hsa-miR-15a-5p, hsa-miR-4500, hsa-miR-6839-5p, hsa-miR-450b-5p, hsa-miR-503-3p, hsa-miR-3187-3p, hsa-miR-6870-5p, hsa-miR-6868-3p, hsa-miR-6744-3p, hsa-miR-6785-5p, hsa-miR-8077, hsa-miR-3199, hsa-let-7b-5p, hsa-miR-4707-3p, hsa-miR-6791-3p, hsa-miR-4755-5p, hsa-miR-30b-3p, hsa-miR-2355-5p, hsa-miR-124-3p, hsa-miR-3689c,
hsa-miR-6816-5p, hsa-miR-9500, hsa-miR-3133, hsa-miR-6499-3p, hsa-miR-513b-5p, hsa-miR-497-5p, hsa-miR-103b, hsa-miR-660-3p, hsa-miR-3913-5p, hsa-miR-335-3p, hsa-miR-454-5p, hsa-miR-6733-5p, hsa-miR-4786-5p, hsa-miR-204-5p, hsa-miR-3938, hsa-miR-1224-3p, hsa-miR-548bb-3p, hsa-miR-4278, hsa-miR-3922-3p, hsa-miR-6815-5p, hsa-miR-3151-5p, hsa-miR-625-5p, hsa-miR-17-3p, hsa-miR-4789-3p, hsa-miR-141-5p,
hsa-miR-7853-5p, hsa-miR-379-5p, hsa-miR-3925-3p, hsa-miR-4732-5p, hsa-miR-6873-5p, hsa-miR-373-3p, hsa-miR-2113, hsa-miR-4662a-5p, hsa-miR-6778-5p, hsa-miR-4766-5p, hsa-miR-4722-3p, hsa-miR-6892-3p, hsa-miR-7843-5p, hsa-miR-6871-5p, hsa-miR-605-5p, hsa-miR-6773-3p, hsa-miR-8076, hsa-miR-548b-3p, hsa-miR-488-3p, hsa-miR-92b-5p, hsa-miR-6739-5p, hsa-miR-3157-5p, hsa-miR-5191, hsa-miR-4740-3p, hsa-miR-6500-3p,
hsa-miR-548z, hsa-miR-6760-3p, hsa-miR-30b-5p, hsa-miR-532-5p, hsa-miR-6736-5p, hsa-miR-548aq-3p, hsa-let-7a-5p, hsa-miR-2110, hsa-miR-6807-5p, hsa-miR-1252-5p, hsa-miR-4685-5p, hsa-miR-4776-3p, hsa-miR-3180-3p, hsa-miR-6720-5p, hsa-miR-6741-3p, hsa-miR-383-3p, hsa-miR-342-3p, hsa-miR-4300, hsa-miR-4279, hsa-miR-372-3p, hsa-miR-4714-3p, hsa-miR-7152-5p, hsa-miR-3689a-3p, hsa-miR-3115, hsa-miR-3190-3p,
hsa-miR-139-5p, hsa-miR-5692b, hsa-miR-6826-3p, hsa-miR-574-3p, hsa-miR-3122, hsa-miR-183-5p, hsa-miR-34c-3p, hsa-miR-1233-5p, hsa-miR-4742-5p, hsa-miR-4694-3p, hsa-miR-484, hsa-miR-7151-5p, hsa-miR-548c-3p, hsa-miR-4478, hsa-miR-2861, hsa-miR-520d-3p, hsa-miR-4713-3p, hsa-miR-6870-3p, hsa-miR-4728-5p, hsa-miR-766-3p, hsa-let-7e-5p, hsa-miR-1260b, hsa-miR-498-5p, hsa-miR-188-3p, hsa-miR-140-5p,
hsa-miR-1243, hsa-miR-4638-5p, hsa-miR-4284, hsa-miR-616-5p, hsa-miR-192-5p, hsa-miR-4433a-3p, hsa-miR-377-3p, hsa-miR-192-3p, hsa-miR-4768-3p, hsa-miR-548az-3p, hsa-miR-607, hsa-miR-4302, hsa-miR-4476, hsa-miR-3156-3p, hsa-miR-4683, hsa-miR-6883-3p, hsa-miR-6726-5p, hsa-miR-1908-5p, hsa-miR-3663-5p, hsa-miR-6731-5p, hsa-miR-142-3p, hsa-miR-7151-3p, hsa-miR-4659b-3p, hsa-miR-92a-3p, hsa-miR-34b-3p,
hsa-miR-125b-5p, hsa-miR-1246, hsa-miR-125a-3p, hsa-miR-6880-5p, hsa-miR-520h, hsa-miR-346, hsa-miR-7975, hsa-miR-1910-3p, hsa-miR-548j-3p, hsa-miR-3678-3p, hsa-miR-6747-3p, hsa-miR-6727-3p, hsa-miR-671-5p, hsa-miR-3202, hsa-miR-6891-3p, hsa-miR-466, hsa-miR-508-5p, hsa-miR-8063, hsa-miR-140-3p, hsa-miR-23b-3p, hsa-miR-4661-5p, hsa-miR-3941, hsa-miR-485-5p, hsa-miR-6811-5p, hsa-miR-4252,
hsa-miR-891a-3p, hsa-miR-4282, hsa-miR-4747-3p, hsa-miR-6829-3p, hsa-miR-4326, hsa-miR-4738-3p, hsa-miR-6779-5p, hsa-miR-548e-3p, hsa-miR-193a-3p, hsa-miR-302b-3p, hsa-miR-4663, hsa-miR-5587-5p, hsa-miR-6861-5p, hsa-miR-4498, hsa-miR-4519, hsa-miR-603, hsa-miR-6083, hsa-miR-150-5p, hsa-miR-526b-3p, hsa-miR-4292, hsa-miR-125b-2-3p, hsa-miR-4686, hsa-miR-29a-3p, hsa-miR-4269, hsa-miR-34c-5p,
hsa-miR-7160-5p, hsa-miR-548as-3p, hsa-miR-564, hsa-miR-7703, hsa-miR-122-5p, hsa-miR-193b-3p, hsa-miR-93-3p, hsa-miR-33b-5p, hsa-miR-3192-5p, hsa-miR-3180, hsa-miR-548v, hsa-miR-770-5p, hsa-miR-135a-5p, hsa-miR-6878-5p, hsa-miR-3934-5p, hsa-miR-6071, hsa-miR-198, hsa-miR-8067, hsa-miR-504-3p, hsa-miR-6890-3p, hsa-miR-5589-5p, hsa-miR-4801, hsa-miR-302d-3p, hsa-miR-4486, hsa-miR-6730-5p,
hsa-miR-764, hsa-miR-6882-3p, hsa-miR-5787, hsa-miR-5685, hsa-miR-425-5p, hsa-miR-7112-5p, hsa-miR-4470, hsa-miR-4258, hsa-miR-9-5p, hsa-miR-3929, hsa-miR-519a-3p, hsa-miR-8079, hsa-miR-302a-3p, hsa-miR-548ae-3p, hsa-miR-106a-5p, hsa-miR-365a-5p, hsa-let-7a-2-3p, hsa-miR-509-5p, hsa-miR-1537-5p, hsa-miR-6819-3p, hsa-miR-548h-3p, hsa-miR-3196, hsa-miR-520e-3p, hsa-miR-520b-3p, hsa-miR-6089,
hsa-miR-4999-5p, hsa-miR-762, hsa-miR-6876-5p, hsa-let-7g-3p, hsa-miR-27b-3p, hsa-miR-195-5p, hsa-miR-6879-3p, hsa-miR-6769b-5p, hsa-miR-4643, hsa-miR-30a-5p, hsa-miR-6836-3p, hsa-miR-3672, hsa-miR-30c-2-3p, hsa-miR-3688-3p, hsa-miR-335-5p, hsa-miR-1827, hsa-miR-9-3p, hsa-miR-654-5p, hsa-miR-455-5p, hsa-miR-3121-5p, hsa-miR-640, hsa-miR-222-3p, hsa-miR-6825-5p, hsa-miR-627-3p, hsa-miR-191-3p,
hsa-miR-3182, hsa-miR-3620-3p, hsa-miR-507, hsa-miR-4718, hsa-miR-6769b-3p, hsa-miR-450b-3p, hsa-miR-4690-3p, hsa-let-7g-5p, hsa-miR-101-3p, hsa-miR-5680, hsa-miR-4529-5p, hsa-miR-4639-3p, hsa-miR-6787-5p, hsa-miR-1343-3p, hsa-miR-4699-5p, hsa-miR-106b-5p, hsa-miR-4712-5p, hsa-miR-4499, hsa-miR-3675-3p, hsa-miR-4257, hsa-miR-6887-3p, hsa-let-7i-5p, hsa-miR-4779, hsa-miR-7854-3p, hsa-miR-6502-3p,
hsa-miR-31-5p, hsa-miR-26a-5p, hsa-miR-5584-5p, hsa-miR-423-5p, hsa-miR-148a-3p, hsa-miR-500b-3p, hsa-miR-5190, hsa-miR-6847-3p, hsa-miR-27a-3p, hsa-miR-3147, hsa-miR-1251-5p, hsa-miR-3178, hsa-miR-16-2-3p, hsa-miR-6838-5p, hsa-miR-6861-3p, hsa-miR-642a-5p, hsa-miR-32-3p, hsa-miR-555, hsa-miR-6788-5p, hsa-miR-1468-5p, hsa-miR-542-3p, hsa-miR-3654, hsa-miR-548ac, hsa-miR-7850-5p, hsa-miR-6817-3p,
hsa-miR-6511b-5p, hsa-miR-548ah-3p, hsa-miR-517-5p, hsa-miR-4435, hsa-miR-4701-5p, hsa-miR-298, hsa-miR-509-3-5p, hsa-miR-340-5p, hsa-miR-517a-3p, hsa-miR-1253, hsa-miR-98-5p, hsa-miR-105-5p, hsa-miR-6795-3p, hsa-miR-557, hsa-miR-6504-3p, hsa-miR-550a-3-5p, hsa-miR-6507-5p, hsa-miR-3944-5p, hsa-miR-5089-5p, hsa-miR-541-5p, hsa-miR-23a-5p, hsa-miR-620, hsa-miR-3165, hsa-miR-371b-5p, hsa-miR-6790-3p,
hsa-miR-6871-3p, hsa-miR-1260a, hsa-miR-5006-3p, hsa-miR-3621, hsa-miR-4533, hsa-miR-4723-5p, hsa-miR-6895-3p, hsa-miR-1270, hsa-miR-3974, hsa-miR-5580-3p, hsa-miR-125a-5p, hsa-miR-548ar-3p, hsa-miR-4430, hsa-miR-665, hsa-miR-6511a-5p, hsa-miR-548f-3p, hsa-miR-3074-5p, hsa-miR-4263, hsa-miR-128-3p, hsa-miR-149-5p, hsa-miR-8485, hsa-miR-449c-5p, hsa-miR-6865-5p, hsa-miR-30c-1-3p, hsa-miR-5693,
hsa-miR-4425, hsa-miR-4722-5p, hsa-miR-4751, hsa-miR-543, hsa-miR-5692c, hsa-miR-8052, hsa-miR-6848-3p, hsa-miR-15b-5p, hsa-miR-6884-5p, hsa-miR-4781-5p, hsa-miR-1228-3p, hsa-miR-6783-3p, hsa-miR-4716-3p, hsa-miR-6768-3p, hsa-miR-6715b-5p, hsa-miR-3612, hsa-miR-4505, hsa-miR-4757-5p, hsa-miR-26b-5p, hsa-miR-4271, hsa-miR-584-5p, hsa-miR-6891-5p, hsa-miR-378j, hsa-miR-3689b-3p, hsa-miR-4294,
hsa-miR-6735-5p, hsa-miR-4731-3p, hsa-miR-4635, hsa-miR-1271-3p, hsa-miR-2682-3p, hsa-miR-324-5p, hsa-miR-6852-5p, hsa-miR-34a-5p, hsa-miR-4728-3p, hsa-miR-2682-5p, hsa-miR-2467-3p, hsa-miR-4701-3p, hsa-miR-6837-5p, hsa-miR-887-5p, hsa-let-7c-5p, hsa-miR-550b-2-5p, hsa-miR-6086, hsa-miR-588, hsa-miR-122b-3p, hsa-miR-223-5p, hsa-miR-212-5p, hsa-miR-5189-3p, hsa-miR-7113-5p, hsa-miR-504-5p, hsa-miR-4687-3p,
hsa-miR-329-3p, hsa-miR-107, hsa-miR-6879-5p, hsa-miR-6845-3p, hsa-miR-511-3p, hsa-miR-622, hsa-miR-3671, hsa-miR-187-5p, hsa-miR-6802-5p, hsa-miR-5682, hsa-miR-5588-5p, hsa-miR-4514, hsa-miR-373-5p, hsa-miR-5571-3p, hsa-miR-6513-3p, hsa-miR-2276-5p, hsa-miR-7977, hsa-miR-4438, hsa-miR-302e, hsa-miR-4723-3p, hsa-miR-548aj-3p, hsa-miR-6090, hsa-miR-3665, hsa-miR-4520-3p, hsa-miR-519d-3p,
hsa-miR-6827-5p, hsa-miR-384, hsa-miR-129-5p, hsa-miR-939-3p, hsa-miR-218-1-3p, hsa-miR-4520-2-3p, hsa-miR-4724-3p, hsa-miR-520a-3p, hsa-miR-4454, hsa-miR-190a-3p, hsa-miR-5197-3p, hsa-miR-4632-5p, hsa-miR-4422, hsa-miR-8085, hsa-miR-210-3p, hsa-miR-450a-1-3p, hsa-miR-6874-5p, hsa-miR-155-5p, hsa-miR-631, hsa-miR-221-5p, hsa-miR-942-3p, hsa-miR-661, hsa-miR-1180-3p, hsa-miR-362-3p, hsa-miR-6769a-5p,
hsa-miR-6794-3p, hsa-miR-526b-5p, hsa-miR-548d-3p, hsa-miR-30e-5p, hsa-miR-5008-5p, hsa-miR-4731-5p, hsa-miR-1976, hsa-miR-4463, hsa-miR-99b-5p, hsa-miR-4529-3p, hsa-miR-4508, hsa-miR-216a-5p, hsa-miR-6878-3p, hsa-miR-7111-5p, hsa-miR-33a-5p, hsa-miR-215-5p, hsa-miR-29c-3p, hsa-miR-34b-5p, hsa-miR-21-5p, hsa-miR-382-3p, hsa-miR-3680-3p, hsa-miR-4418, hsa-miR-6791-5p, hsa-miR-4667-3p, hsa-miR-650,
hsa-miR-6778-3p, hsa-miR-873-5p, hsa-miR-624-3p, hsa-miR-6892-5p, hsa-miR-6832-5p, hsa-miR-3190-5p, hsa-miR-6883-5p, hsa-let-7d-5p, hsa-miR-5186, hsa-miR-3688-5p, hsa-miR-4692, hsa-miR-20b-5p, hsa-miR-138-5p, hsa-miR-769-3p, hsa-miR-372-5p, hsa-miR-6761-5p, hsa-miR-5698, hsa-miR-3646, hsa-miR-6844, hsa-miR-221-3p, hsa-miR-17-5p, hsa-miR-371a-5p, hsa-miR-149-3p, hsa-miR-7-5p, hsa-miR-1287-5p,
hsa-miR-30d-5p, hsa-miR-6808-5p, hsa-miR-4793-5p, hsa-miR-4668-5p, hsa-miR-29b-3p, hsa-miR-1248, hsa-miR-29b-1-5p, hsa-miR-7851-3p, hsa-miR-522-3p, hsa-miR-185-3p, hsa-miR-6799-5p, hsa-miR-6512-3p, hsa-miR-455-3p, hsa-miR-23b-5p, hsa-miR-4330, hsa-miR-663a, hsa-miR-101-5p, hsa-miR-541-3p, hsa-miR-6843-3p, hsa-miR-10a-5p, hsa-miR-6776-5p, hsa-miR-92a-2-5p, hsa-miR-6821-3p, hsa-miR-4649-3p, hsa-miR-145-5p,
hsa-miR-940, hsa-miR-5591-5p, hsa-miR-3908, hsa-miR-512-3p, hsa-miR-378a-5p, hsa-miR-6849-3p, hsa-miR-891b, hsa-miR-5001-5p, hsa-miR-1261, hsa-miR-4778-3p, hsa-miR-375-3p, hsa-miR-424-5p, hsa-miR-6072, hsa-miR-5585-3p, hsa-miR-6888-5p, hsa-miR-4446-5p, hsa-miR-3173-3p, hsa-miR-195-3p, hsa-miR-6794-5p, hsa-miR-3176, hsa-miR-568, hsa-miR-1247-3p, hsa-miR-30d-3p, hsa-miR-30c-5p, hsa-miR-4793-3p,
hsa-miR-628-5p, hsa-miR-4469, hsa-miR-642a-3p, hsa-miR-1288-5p, hsa-miR-143-5p, hsa-miR-7849-3p, hsa-miR-548am-3p, hsa-miR-4799-3p, hsa-miR-6780a-5p, hsa-miR-4761-5p, hsa-miR-1237-3p, hsa-miR-1234-3p, hsa-miR-711, hsa-miR-548e-5p, hsa-miR-99b-3p, hsa-miR-490-3p, hsa-miR-652-5p, hsa-miR-6781-3p, hsa-miR-765, hsa-miR-30e-3p, hsa-miR-4725-3p, hsa-miR-548a-3p, hsa-miR-6893-5p, hsa-miR-6835-3p, hsa-miR-32-5p,
hsa-miR-4691-5p, hsa-miR-6742-3p, hsa-miR-3973, hsa-miR-517c-3p, hsa-miR-551b-5p, hsa-miR-520g-3p, hsa-miR-186-3p, hsa-miR-5571-5p, hsa-miR-4436b-3p, hsa-miR-377-5p, hsa-miR-6806-5p, hsa-miR-6749-3p, hsa-miR-4720-5p, hsa-miR-1307-3p, hsa-miR-25-3p, hsa-miR-6813-3p, hsa-miR-5011-5p, hsa-miR-3135a, hsa-miR-6875-3p, hsa-miR-331-3p, hsa-miR-4659a-3p, hsa-miR-2392, hsa-miR-4492, hsa-miR-92b-3p, hsa-miR-3159,
hsa-miR-24-3p, hsa-miR-4458, hsa-miR-16-5p, hsa-miR-3926, hsa-miR-486-3p, hsa-miR-4695-5p, hsa-miR-548x-3p, hsa-miR-6805-5p, hsa-miR-6508-5p, hsa-miR-3924, hsa-miR-649, hsa-miR-21-3p, hsa-miR-548s, hsa-miR-93-5p, hsa-miR-3135b, hsa-miR-642b-3p, hsa-miR-3184-5p, hsa-miR-6131, hsa-miR-490-5p, hsa-miR-3622b-5p, hsa-miR-6732-5p, hsa-miR-224-5p, hsa-miR-582-3p, hsa-miR-6081, hsa-miR-302c-3p,
hsa-miR-1-3p, hsa-miR-8071, hsa-miR-20a-5p, hsa-miR-920, hsa-miR-3652, hsa-miR-550a-5p, hsa-miR-3153, hsa-miR-583, hsa-miR-4755-3p, hsa-miR-7110-3p, hsa-miR-1245a, hsa-miR-3183, hsa-miR-615-3p, hsa-miR-26a-1-3p, hsa-miR-4736, hsa-miR-26a-2-3p

microRNA set: non-membrane spanning protein tyrosine kinase activity (GO:0004715)
